# PAX1 (paired box 1)

Organism: Homo sapiens
Source: ChEA3 tissue library, retina
Content: genes co-expressed with the factor in samples of this tissue

Co-expressed genes (300):
OR2T34, MTND4P34, NOS3, CD40LG, MTATP6P19, RP11-813B8.1, CTLA4, KRTAP21-1, CEACAM20, TAL1, TAF1L, TOPAZ1, SLC17A4, RP11-684B20.1, WDR87, RP11-65B23.3, HMGB1P17, MTND1P22, SIGLECL1, C6, KRTAP5-11, LRTM3, AC079248.1, MTND6P7, MTND5P14,
MTATP6P4, P2RY13, FASLG, RP11-44F14.1, MYRFL, ECSCR, MTCYBP16, IL2RG, DUX4, SRARP, RP11-61D1.3, DNAJB8, HLA-DQB1, ITIH6, TRGV8, MTND5P3, HLA-DPA1, PRKCH, OR4F13P, RP11-385D13.1, ERG, GPR4, ST13P12, SERPINA13P, FAM180B,
TARDBPP1, TMPRSS11BNL, MTCO3P7, ICAM2, MTND1P26, ARHGAP42P4, OR51P1P, EIF3EP2, TAT, AL049794.1, MTND1P15, AC016712.1, ATAD3C, RPS4XP5, MTCO3P13, SHE, FCGR2C, OR1AB1P, MYCT1, YWHAQP5, MOBP, NR5A2, AC083899.1, FAM216B, MTND5P8,
TPO, CTC-250P20.1, LRRC37A5P, ANKRD20A3P, ACR, NLRP11, RP11-44D5.1, BMS1P8, FAM153B, XCR1, MUCL3, GLIPR1L2, RP11-167N24.3, MTND2P6, GLRA3, CTD-2521M24.4, TNFRSF13B, LRRC77P, NHSL2, BTNL9, LMNTD1, UGT2B15, CD84, PLA2G2D, OR51G1,
NOSTRIN, MTND6P17, SIGLEC17P, RP11-47I22.4, TAC4, ADGRE4P, AL356289.1, MTND5P16, SMR3B, NBEAP1, OR51Q1, CYP4F8, LPAL2, SPATA21, SIGLEC10, ANKRD20A8P, AP005901.1, CD1A, MTCO2P12, MTCO1P51, WDR93, TRPM8, BEST3, ADCY10, RP11-638L3.4,
ATP10B, COL28A1, AC005176.2, MTCO1P7, AC026150.6, RP11-386I23.1, CCT6B, GOLGA6L7, MTND1P8, MDH1B, TMCO5B, COL6A5, RP11-483E23.2, RNASE9, ADGRF2P, HLA-F, KIR3DX1, CTC-281F24.3, RP11-74M13.4, RP11-402K9.1, ANXA13, HLA-DQA2, OR10T1P, MTCO2P31, CYP2C9,
CD34, ADAM29, ACSM5P1, KCNJ5, SMR3A, EPPIN, OFCC1, CNR2, UGT1A1, RP3-393P12.1, PKHD1L1, MEFV, CYP4F11, GPX6, MTND4P22, KIAA2012, GYPE, ZNF366, OLR1, CARM1LP, POTEC, FADS6, AC004980.9, MCOLN2, HEMGN,
SIRPG, SULT2A1, ACSM2B, RP5-1000K24.2, OR11H12, IL36B, OTOA, ASB15, IFI27, C5AR1, HLA-DRB1, ZP2, AL138479.3, NECTIN4-AS1, RP11-169D4.4, CD93, OR4H6P, CLEC7A, DYNAP, LRRC74B, ADCY4, HTN3, RP1-296G17.3, RPL3L, MTND4P5,
ANKS4B, THAP12P9, IL2RA, SMIM35, FFAR4, ANKRD20A5P, CTD-2522B17.8, CAPSL, OR11K1P, ARHGAP15, LL22NC03-23C6.15, TRIM60P5Y, OR11A1, RHOH, KIR2DS5, GPRASP3P1, MOSPD2, C10orf53, TNFRSF9, SKINT1L, C1orf167, MTATP6P7, C4orf36, ITGAD, ERVFRD-3,
RP11-5P18.3, OR1C1, SPTA1, ANKLE1, CPN2, TTC6, AC079753.4, AL596220.1, MTCO3P38, CRYBB2P1, AC007274.2, MTND1P3, C16orf54, BP-21201H5.1, TNIP3, HNRNPA3P8, SLC38A6, SHC4, BCORP1, TMPRSS13, CHST12, RP11-325K19.3, OCM2, VWA3B, OLA1P3,
TCAF2, OR1S2, RGS13, MROH2B, SYCP1, HNRNPA1P46, HLA-DMA, OR5G4P, HYKK, DPPA4, OR52J1P, FAM197Y8, NEFMP1, REXO1L1P, OFD1P5Y, RP11-526A4.1, OR1J4, PADI6, CFAP251, WFDC12, MAB21L4, RP4-810F7.1, OR4M2, ANKRD20A19P, ANKEF1,
PECAM1, GRHL2, RP4-701O16.5, HNRNPA3P13, TPRXL, IGHV3-50, CCL3, CUX2P1, VN1R33P, ARL11, CLEC4E, GIMAP8, RP5-908D6.1, AP001342.1, MARK2P10, APELA, KRTAP19-7, ACKR2, RP4-569D19.5, FAM166AP6, RP11-307A17.2, CD226, MTND6P16, RP11-692C24.3, SLC35E3
